PARP4
Homo sapiens, miEAA, miRTarBase mature

microRNAs (4):
hsa-miR-1260b hsa-miR-218-5p hsa-miR-26b-5p hsa-miR-877-3p
